# abnormal podocyte physiology

Organism: Mus musculus
Source: Mouse Genome Informatics, Mammalian Phenotype annotations of single-gene genotypes

any functional anomaly of a modified epithelial cell of the visceral layer of the Bowman capsule in the renal corpuscle; it has a small perikaryon and a number of primary and secondary foot processes that interdigitate with those of other podocytes and are attached to the outer surface of the glomerular capillary basement membrane

Genes whose perturbation gives this phenotype (3):
- Lrrc55 (leucine rich repeat containing 55): Lrrc55<em3Gpt>/Lrrc55<em3Gpt> PMID:33346797
- Kcnma1 (potassium large conductance calcium-activated channel, subfamily M, alpha member 1): Kcnma1<em3Gpt>/Kcnma1<em3Gpt> PMID:33346797
- Tnfaip2 (tumor necrosis factor, alpha-induced protein 2): Tnfaip2<tm1.1Ohno>/Tnfaip2<tm1.1Ohno> PMID:33722931

Further genes annotated to more specific terms (3):
Myo9a Actn4 Wdpcp

Identifier: MP:0011863
Parent terms: is a abnormal kidney physiology
Child terms with annotated genes: abnormal podocyte adhesion (2); abnormal podocyte motility (2)
